# developmental and epileptic encephalopathy 17

Organism: Xenopus tropicalis
Source: Alliance of Genome Resources disease annotations
Evidence codes: IEA electronic annotation

A developmental and epileptic encephalopathy characterized by onset in the first weeks or months of life of intractable seizures and very poor psychomotor development that has material basis in heterozygous mutation in the GNAO1 gene on chromosome 16q13.

Associated genes (1):
- gnao1 (G protein subunit alpha o1): implicated via orthology, IEA based on GNAO1 (Hsa), Gnao1 (Mmu), Gαo (Dme), goa-1 (Cel)

Identifier: DOID:0080450
Synonyms: DEE17; early infantile epileptic encephalopathy 17; EIEE17
Parent terms: is a early infantile epileptic encephalopathy; is a autosomal dominant disease; is a developmental and epileptic encephalopathy
